regulation of calcium ion transport
Homo sapiens, miEAA, miRPathDB GO Biological process mature

microRNAs (8):
- hsa-miR-146a-5p
- hsa-miR-196b-5p
- hsa-miR-200c-3p
- hsa-miR-4450
- hsa-miR-3186-3p
- hsa-miR-206
- hsa-miR-126-3p
- hsa-miR-221-3p
